Organism: Aspergillus nidulans FGSC A4
Source: Gene Ontology annotations
Aspect: biological process
Evidence codes: IBA biological aspect of ancestor; IEA electronic annotation

Genes annotated directly (6):
- ANIA_00703 (WD repeat protein): involved in, IBA
- ANIA_03223 (6-phosphofructo-1-kinase): involved in, IEA
- ANIA_04766 (uncharacterized protein): involved in, IEA
- ANIA_10261: involved in, IBA; IEA
- skpA (SCF ubiquitin ligase subunit skpA): involved in, IEA
- vma21: involved in, IBA; IEA

GO term: vacuolar proton-transporting V-type ATPase complex assembly
The aggregation, arrangement and bonding together of a vacuolar proton-transporting V-type ATPase complex, proton-transporting two-sector ATPase complex that couples ATP hydrolysis to the transport of protons across the vacuolar membrane.
Identifier: GO:0070072
Parent terms: is a proton-transporting V-type ATPase complex assembly
